Phenotype: Multiple intestinal neurofibromatosis
Species: Homo sapiens
Database: Human Phenotype Ontology gene annotations
Identifier: HP:0005220
Parent terms: is a Neurofibroma; is a Abnormal intestine morphology; is a Neoplasm of the gastrointestinal tract

Genes with this phenotype in their diseases (1):
- ALK (ALK receptor tyrosine kinase): Ganglioneuroma (ORPHA:251992, frequent)
